parkinson's
Homo sapiens, Harmonizome dataset Phosphosite Textmining Biological Term Annotations

A progressive, degenerative neurologic disease characterized by a TREMOR that is maximal at rest, retropulsion (i.e. a tendency to fall backwards), rigidity, stooped posture, slowness of voluntary movements, and a masklike facial expression. Pathologic features include loss of melanin containing neurons in the substantia nigra and other pigmented nuclei of the brainstem. LEWY BODIES are present in the substantia nigra and locus coeruleus but may also be found in a related condition (LEWY BODY DISEASE, DIFFUSE) characterized by dementia in combination with varying degrees of parkinsonism. (Adams et al., Principles of Neurology, 6th ed, p1059, pp1067-75). A neurodegenerative disease that results_from degeneration of the central nervous system that often impairs the sufferer's motor skills, speech, and other functions. (Experimental Factor Ontology, EFO_0002508)

Set type: biological term
Association: protein-biological term associations by occurrence of biological term in abstracts of publications describing phosphosite on protein
Measurement: association by text-mining

Genes (43):
EZR EIF2S1 NOS3 HDAC6 GRIA1 SNAPIN HTRA2 TUBB3 SH3GLB1 BAD PPP2CA CAMK2A TUBB4B PINK1 MAP2K1 TH EIF4EBP1 PPP1R1B CAMK2B SNCA SLC6A3 RDX RHOT1 ENSA ELK1
TUBB MSN APEX1 GRIN1 MEF2D MAPT TUBB4A PRDX2 NR4A2 DNM1L MAPK1 GSK3B TUBB2B PRKN AKT1 LRRK2 MAPK3 RHOT2
